# Swine Influenza

Organism: Homo sapiens
Source: Harmonizome dataset DisGeNET Gene-Disease Associations
Set type: disease
Association: gene-disease associations curated from genetic association studies
Measurement: genetic association by data aggregation from genome-wide association and other genetic association studies

An influenza that results_in infection located_in respiratory tract of pigs and humans, has_material_basis_in Influenza C virus, or has_material_basis_in Influenza A virus subtypes (H1N1, H1N2, H3N1, H3N2, and H2N3), which are transmitted_by direct contact with infected pigs. The infection in humans has_symptom fever, has_symptom lethargy, has_symptom lack of appetite, has_symptom coughing, has_symptom runny nose, has_symptom sore throat, has_symptom nausea, has_symptom vomiting, and has_symptom diarrhea. (Human Disease Ontology, DOID_0050211)

Genes (1):
- PLD2 (phospholipase D2)

Link: https://www.disgenet.org/browser/0/1/0/C0276357
